NONHSAG042344
Homo sapiens, miEAA, NPInter mature

microRNAs (31):
- hsa-miR-1271-3p
- hsa-miR-139-3p
- hsa-miR-144-3p
- hsa-miR-152-3p
- hsa-miR-182-3p
- hsa-miR-186-3p
- hsa-miR-200b-5p
- hsa-miR-200c-3p
- hsa-miR-212-5p
- hsa-miR-22-3p
- hsa-miR-29a-5p
- hsa-miR-29b-2-5p
- hsa-miR-300
- hsa-miR-34a-3p
- hsa-miR-34c-5p
- hsa-miR-379-3p
- hsa-miR-381-3p
- hsa-miR-382-5p
- hsa-miR-429
- hsa-miR-449a
- hsa-miR-449b-3p
- hsa-miR-4676-3p
- hsa-miR-485-3p
- hsa-miR-491-3p
- hsa-miR-493-5p
- hsa-miR-520f-3p
- hsa-miR-532-3p
- hsa-miR-582-3p
- hsa-miR-655-3p
- hsa-miR-874-3p
- hsa-miR-96-5p
